Organism: Saccharomyces cerevisiae S288C
Source: Saccharomyces Genome Database phenotype annotations

Genes whose perturbation gives this phenotype (18):
- CUE3 (Cue3p): null, homozygous diploid PMID:20007368
- FLC3 (putative flavin adenine dinucleotide transporter): null, homozygous diploid PMID:20007368
- ICT1 (lysophosphatidic acid acyltransferase ICT1): null, homozygous diploid PMID:20007368
- IZH4 (Izh4p): null, homozygous diploid PMID:20007368
- MCH1 (Mch1p): null, homozygous diploid PMID:20007368
- PAR32 (Par32p): null, homozygous diploid PMID:20007368
- PBA1 (Pba1p): null, homozygous diploid PMID:20007368
- PCL8 (Pcl8p): null, homozygous diploid PMID:20007368
- RDN25-1 (25S ribosomal RNA): gain of function, classical genetics, mutant rRNA is expressed in a background deleted for all other copies PMID:21441349
- RDN25-2 (25S ribosomal RNA): gain of function, classical genetics, mutant rRNA is expressed in a background deleted for all other copies PMID:21441349
- RPL10 (60S ribosomal protein uL16 RPL10): reduction of function, classical genetics PMID:18824477
- SPO13 (Spo13p): null, homozygous diploid PMID:20007368
- TMA7 (Tma7p): null, classical genetics PMID:16702403; null, homozygous diploid PMID:20007368
- TOF2 (Tof2p): null, homozygous diploid PMID:20007368
- UPS1 (Ups1p): null, homozygous diploid PMID:20007368
- YAP1802 (Yap1802p): null, homozygous diploid PMID:20007368
- YMR187C (uncharacterized protein): null, homozygous diploid PMID:20007368
- YNL011C (uncharacterized protein): null, homozygous diploid PMID:20007368

Phenotype: resistance to chemicals: increased ((-)-anisomycin)
Parent terms: is a resistance to chemicals: increased
